regulation of glutamate receptor signaling pathway (GO:1900449)
Caenorhabditis elegans, WormEnrichr library GO Biological Process GeneRIF Predicted zscore

Set type: genes predicted for the term from their co-expression with genes already linked to it

Genes (199):
abts-3, acr-12, acr-2, acy-2, aex-3, apt-9, arcp-1, B0198.3, bug-1, C03H5.6, C26D10.6, cab-1, cal-4, camt-1, ccb-1, cdka-1, cest-19, cha-1, che-12, ckr-2, cla-1, clh-2, cpna-5, daf-37, dgk-1,
dgk-5, DH11.5, dmsr-8, dop-2, dop-5, dyn-1, egl-19, egl-2, egl-21, egl-8, exc-7, exp-2, F10E7.9, F20D6.8, F21D12.3, F28E10.1, F32B5.7, F44G4.7, F54G2.1, F57C7.4, flp-1, flp-9, fmil-1, frm-3, frm-8,
gar-2, gbb-1, gbb-2, gcy-18, gcy-32, gcy-8, glc-3, glr-5, gpa-7, gpcp-1, gpr-158, H10E21.5, H11E01.3, hif-1, ida-1, ift-139, ilcr-1, jip-1, jnk-1, K02F2.5, K05F1.6, K09E4.4, kcc-2, kcnl-1, kcnl-3,
kin-1, kin-29, kvs-2, kvs-3, lad-2, lev-10, lgc-39, lgc-4, lgc-56, lgc-58, lge-1, lim-4, lim-9, lin-2, lron-5, lron-6, madd-4, marc-5, max-1, mec-1, mec-18, mec-7, mec-9, mfsd-6, mpz-1,
nca-2, ncx-4, nep-11, nep-21, nlp-14, nlp-21, nlp-99, nlr-1, npr-16, npr-18, npr-2, npr-28, npr-29, npr-7, nrsn-1, nrx-1, olrn-1, pde-1, pde-4, pdf-1, pdfr-1, pgal-1, pghm-1, pitp-1, plc-1,
pll-1, plx-2, prhg-1, ptl-1, ptp-1, ptp-3, qui-1, R13H7.2, rbf-1, rgs-6, rhgf-1, rpy-1, sad-1, sbt-1, scd-2, seb-3, ser-2, shk-1, sipa-1, slo-1, slo-2, snet-1, snt-4, sol-1, sphr-1,
srsy-2, syd-1, syg-1, T06G6.3, T12A7.2, T27A10.2, T28D6.4, T28D6.5, tag-180, tax-6, tbc-16, tbc-18, tmc-1, tmem-132, tom-1, tpa-1, trk-1, twk-17, tyra-3, ubc-17, unc-10, unc-103, unc-104, unc-13, unc-14,
unc-18, unc-2, unc-25, unc-36, unc-41, unc-44, unc-53, unc-58, unc-7, unc-73, unc-77, unc-79, unc-80, unc-9, VM106R.1, W05F2.7, xbx-9, Y106G6G.2, Y64G10A.7, Y73F8A.5, Y9C2UA.1, ZC443.4, ZC581.9, ZK265.7
